Organism: Homo sapiens
Source: miEAA, NPInter mature

microRNAs (10):
hsa-miR-125b-5p hsa-miR-181b-3p hsa-miR-186-3p hsa-miR-221-3p hsa-miR-30e-3p hsa-miR-31-5p hsa-miR-378a-5p hsa-miR-378c hsa-miR-422a hsa-miR-941

microRNA set: RPS7
